# mitochondrial complex IV deficiency nuclear type 22

Organism: Homo sapiens
Source: Rat Genome Database disease ontology annotations
Evidence codes: IAGP association of genotype and phenotype

A COX deficiency, benign infantile mitochondrial myopathy that has material basis in homozygous mutation in the COX16 gene on chromosome 14q24.2.

Genes annotated directly (1):
- COX16 (cytochrome c oxidase assembly factor COX16): IAGP from OMIM

Identifier: DOID:0070507
Synonyms: MC4DN22
Parent terms: is a autosomal recessive disease; is a COX deficiency, benign infantile mitochondrial myopathy
